gated
Homo sapiens, Harmonizome dataset GeneRIF Biological Term Annotations

Set type: biological term
Association: gene-biological term associations from literature-supported statements describing functions of genes
Measurement: association by literature curation

Genes (12):
ASIC3, CNGB1, AQP1, DLG4, SCN5A, CACNA1E, GJA1, ANK3, NRAS, LIN7B, KLRK1, POR
